Brca1 (breast cancer 1, early onset) (part 2 of 2)
Mus musculus, TFLink, small- and large-scale evidence

Targets, continued:
Mif, Mif4gd, Miip, Milr1, Mindy1, Mindy4b-ps, Miox, Mipep, Mipol1, Mis18a, Mis18bp1, Misfa, Misp, Mkks, Mkln1, Mkrn2, Mkrn3, Mks1, Mkx, Mlec, Mlf2, Mlh3, Mllt1, Mllt10, Mllt3,
Mllt6, Mlst8, Mlx, Mlxip, Mlycd, Mmachc, Mmd, Mme, Mmel1, Mmgt2, Mmp10, Mmp21, Mmp8, Mmp9, Mmrn2, Mms22l, Mnat1, Moap1, Mob4, Mocs2, Mogs, Mon1a, Mon2, Morc2a, Morc3,
Morc4, Morf4l1, Morf4l2, Morn3, Mov10, Mpc1, Mpc2, Mpdz, Mphosph6, Mphosph8, Mpi, Mpo, Mpp2, Mpp3, Mpp4, Mpped1, Mpst, Mpv17, Mpv17l2, Mpz, Mpzl1, Mpzl3, Mrap, Mras, Mrc1,
Mre11a, Mreg, Mrgprf, Mrgprg, Mrm1, Mrnip, Mro, Mroh1, Mroh2a, Mroh3, Mroh4, Mroh8, Mrpl1, Mrpl11, Mrpl14, Mrpl15, Mrpl17, Mrpl19, Mrpl2, Mrpl27, Mrpl32, Mrpl35, Mrpl37, Mrpl38, Mrpl39,
Mrpl42, Mrpl44, Mrpl47, Mrpl48, Mrpl49, Mrpl51, Mrpl53, Mrpl54, Mrps10, Mrps11, Mrps12, Mrps15, Mrps17, Mrps18a, Mrps2, Mrps21, Mrps22, Mrps26, Mrps27, Mrps31, Mrps33, Mrps34, Mrps35, Mrps5, Mrps7,
Mrps9, Mrtfa, Mrtfb, Mrto4, Ms4a1, Ms4a2, Ms4a4a, Ms4a7, Msh2, Msh3, Msh5, Msh6, Msi1, Msi2, Msl2, Msl3, Msmo1, Msn, Msrb2, Msrb3, Mst1, Mst1r, Msto1, Msx3, Mt-Cyb,
Mta2, Mta3, Mtarc1, Mtarc2, Mtch2, Mtcl1, Mtdh, Mterf2, Mterf3, Mterf4, Mtf2, Mtfmt, Mtfr1, Mtfr1l, Mtfr2, Mtg1, Mtg2, Mthfd1l, Mthfd2l, Mthfr, Mthfsd, Mtif3, Mtmr1, Mtmr10, Mtmr11,
Mtmr12, Mtmr14, Mtmr2, Mtmr3, Mtmr4, Mtnd1, Mtnd2, Mtnd3, Mtnd4, Mtnd4l, Mtnd5, Mtnd6, Mtnr1a, Mto1, Mtor, Mtpap, Mtres1, Mtrf1, Mtrr, Mtss1, Mtss2, Mttp, Mtus1, Mtus2, Mtx1,
Mtx2, Muc13, Muc2, Muc20, Muc4, Muc5ac, Mus81, Mutyh, Mvb12a, Mvk, Mxd3, Mybbp1a, Mybl2, Mycbp2, Mycbpap, Mycl, Mycn, Myd88, Mydgf, Myef2, Myg1, Myh7b, Myl12b, Myl3, Myl4,
Myl6b, Mynn, Myo15a, Myo19, Myo1g, Myo1h, Myo5a, Myo5b, Myo6, Myo7a, Myo7b, Myo9a, Myof, Mzt1, N4bp2, N4bp2l1, N4bp2l2, Naa10, Naa12, Naa15, Naa16, Naa20, Naa25, Naa35, Naa60,
Naaa, Nab2, Nabp1, Nabp2, Naca, Nacad, Nacc1, Nacc2, Nadk, Nadsyn1, Nae1, Naga, Naip1, Nans, Nap1l4, Napa, Napg, Nasp, Nat10, Nat8l, Natd1, Nav3, Naxd, Nbeal1, Nbeal2,
Nbl1, Nbr1, Ncapd2, Ncaph, Ncaph2, Ncbp1, Ncbp2, Ncbp3, Ncdn, Ncf1, Ncf4, Nck2, Nckap1, Nckap1l, Nckap5, Nckap5l, Nckipsd, Ncln, Ncoa2, Ncoa6, Ncoa7, Ncor2, Ncs1, Ndc1, Ndel1,
Ndor1, Ndrg1, Ndrg3, Ndst2, Ndst3, Ndufa1, Ndufa11, Ndufa13, Ndufa6, Ndufa7, Ndufa9, Ndufab1, Ndufaf1, Ndufaf2, Ndufaf3, Ndufaf7, Ndufb10, Ndufb8, Ndufb9, Ndufc2, Ndufs3, Ndufs8, Neb, Nebl, Necap2,
Nectin2, Nedd1, Nedd9, Nefh, Nefm, Neil1, Nek2, Nek3, Nek4, Nek8, Nelfb, Nelfcd, Nelfe, Nemp1, Nenf, Net1, Neu2, Neurl1a, Neurl3, Neurl4, Nexn, Nf1, Nf2, Nfasc, Nfatc2ip,
Nfe2l1, Nfe2l2, Nfia, Nfic, Nfix, Nfkb1, Nfkb2, Nfkbid, Nfkbil1, Nfrkb, Nfs1, Nfx1, Nfxl1, Nfya, Nfyb, Ngdn, Ngef, Ngf, Nherf2, Nhlh1, Nhlrc2, Nhlrc3, Nhp2, Niban2, Niban3,
Nicn1, Nim1k, Nin, Ninj1, Ninj2, Ninl, Nip7, Nipa1, Nipal3, Nipsnap3b, Nisch, Nit2, Nktr, Nkx2-2, Nle1, Nlgn1, Nlgn2, Nlk, Nlrc3, Nlrx1, Nmb, Nmbr, Nmd3, Nme1, Nme5,
Nme7, Nmi, Nmnat1, Nmnat3, Nmral1, Nmt1, Nnt, Noazfp, Nod2, Nol11, Nol12, Nol4, Nol6, Nol8, Nomo1, Nop14, Nop16, Nop56, Nop58, Nos1ap, Notch1, Notch4, Noxo1, Npas4, Npat,
Npc1, Npdc1, Npepl1, Npff, Npffr1, Nphp3, Nphp4, Nploc4, Npnt, Npr2, Nprl3, Nps, Nqo2, Nr1h2, Nr1h3, Nr1i2, Nr2c1, Nr2c2, Nr2c2ap, Nr2e3, Nr2f1, Nr4a1, Nr4a2, Nr5a2, Nr6a1,
Nradd, Nrarp, Nrbf2, Nrbp2, Nrde2, Nrep, Nrg4, Nrip1, Nrip3, Nrn1l, Nrp1, Nrros, Nrxn1, Nrxn2, Nsa2, Nsd2, Nsf, Nsfl1c, Nsg1, Nsmaf, Nsmce2, Nsmce4a, Nsmf, Nsrp1, Nsun2,
Nsun3, Nsun4, Nsun5, Nsun6, Nt5c, Nt5c1a, Nt5c1b, Nt5m, Nthl1, Ntmt1, Ntmt2, Ntn5, Ntng1, Ntsr1, Nuak1, Nub1, Nubp1, Nubp2, Nucb1, Nucleolin, Nudt1, Nudt13, Nudt16, Nudt18, Nudt19,
Nudt2, Nudt21, Nudt3, Nudt4, Nudt5, Nudt6, Nudt8, Nuf2, Nufip2, Numb, Numbl, Nup153, Nup205, Nup210, Nup37, Nup43, Nup58, Nup85, Nup88, Nupr2, Nusap1, Nvl, Nwd1, Nxf1, Nxn,
Nxnl1, Nxnl2, Nxpe3, Nxph2, Nyap1, Oas1b, Oas1c, Oas1d, Oas2, Oas3, Oasl1, Oasl2, Oaz3, Obi1, Obscn, Ociad1, Odad1, Odad3, Odad4, Odc1, Odf2, Ogdh, Ogdhl, Ogfod2, Ogfod3,
Ogfr, Ogg1, Ogt, Oip5, Ola1, Olfml2b, Olfml3, Olig2, Oma1, Oosp1, Opa1, Opalin, Opn3, Opn5, Oprm1, Optc, Optn, Or10ac1, Or10ak11, Or10ak16, Or10j5, Or10s1, Or11n2, Or13a28, Or13c7,
Or13c7b, Or13g1, Or14a258, Or1b1, Or1e16, Or2h1b, Or2h2, Or3a4, Or4d10b, Or4e1, Or4p8, Or51l14, Or52n4, Or5b96, Or5d47, Or6b13, Or6b2, Or7g17, Orai2, Orai3, Orc5, Orc6, Ormdl1, Osbp2, Osbpl10,
Osbpl1a, Osbpl7, Osbpl9, Oser1, Osgep, Osgepl1, Osgin1, Ost4, Otoa, Otop1, Otop2, Otp, Otub1, Otud3, Otud7a, Otulin, Oxa1l, Oxnad1, Oxr1, Oxsm, Oxsr1, Oxt, P2rx3, P2rx6, P2ry14,
P2ry2, P3h1, P3h3, P4ha2, P4ha3, Pa2g4, Pabpc1l, Pabpc4, Pabpn1, Pacc1, Pacrgl, Pacsin1, Pacsin2, Pacsin3, Paf1, Pafah1b2, Pafah1b3, Pafah2, Pag1, Pagr1a, Pagr1b, Pak1, Pak2, Pak3, Pak4,
Palb2, Pald1, Palm, Palmd, Pals1, Pals2, Pam16, Pamr1, Pan3, Pank2, Pank4, Paox, Papola, Paqr5, Paqr6, Pard3, Pard3b, Pard6a, Parg, Park7, Parp10, Parp11, Parp12, Parp3, Parp8,
Parp9, Pars2, Parvb, Parvg, Pask, Patl1, Patz1, Pax2, Pax3, Pax5, Paxip1, Pbld1, Pbld2, Pbrm1, Pbx2, Pcbp4, Pcca, Pcdh1, Pcdh7, Pcdh8, Pcdhb22, Pcdhb3, Pcdhga4, Pcdhgb6, Pcdhgc3,
Pced1a, Pcgf1, Pcgf2, Pcgf5, Pcid2, Pcif1, Pcmt1, Pcmtd1, Pcna, Pcnx2, Pcnx3, Pcolce, Pcolce2, Pcsk4, Pcsk6, Pcx, Pcyox1l, Pdap1, Pdcd10, Pdcd6, Pdcd6ip, Pdcl, Pde12, Pde1a, Pde1b,
Pde1c, Pde3b, Pde4a, Pde4b, Pde4c, Pde4d, Pde4dip, Pde5a, Pde6a, Pde6d, Pde7b, Pde8a, Pde8b, Pde9a, Pdgfa, Pdgfc, Pdhx, Pdia2, Pdik1l, Pdk3, Pdlim3, Pdlim5, Pdlim7, Pdp1, Pdpk1,
Pdrg1, Pds5a, Pds5b, Pdss1, Pdxk, Pdyn, Pdzd2, Pdzd7, Pdzd9, Peak1, Pear1, Pebp1, Pebp4, Pecam1, Peds1, Peg12, Peli1, Peli3, Pemt, Per1, Per2, Perm1, Pes1, Pex1, Pex10,
Pex11b, Pex3, Pfas, Pfkfb1, Pfkfb2, Pfkfb3, Pfkfb4, Pfkl, Pfkp, Pfn2, Pgam1, Pgap3, Pgd, Pggt1b, Pgk1, Pglyrp1, Pglyrp2, Pgp, Pgr, Pgs1, Phactr1, Phax, Phb1, Phb2, Pheta1,
Pheta2, Phf12, Phf14, Phf19, Phf20, Phf21a, Phf23, Phf24, Phf3, Phf8, Phgdh, Phip, Phkb, Phldb1, Phldb2, Phldb3, Phlpp1, Phlpp2, Phospho2, Phrf1, Phtf1, Phxr4, Phyhip, Pi16, Pi4k2a,
Pi4kb, Pianp, Pias1, Pias2, Pias3, Pias4, Pick1, Pidd1, Piezo1, Piezo2, Pigf, Pigm, Pign, Pigo, Pigq, Pigs, Pigx, Pigyl, Pih1d1, Pik3ap1, Pik3c2a, Pik3c3, Pik3cd, Pik3ip1, Pik3r1,
Pik3r2, Pik3r4, Pik3r6, Pimreg, Pin1, Pin1rt1, Pin4, Pink1, Pip4k2a, Pip4k2c, Pip4p1, Pip5k1a, Pip5k1c, Pisd, Pithd1, Pitpna, Pitpnb, Pitpnm1, Pitpnm2, Pitx3, Piwil4, Pja1, Pja2, Pkd1l2, Pkd2,
Pkd2l2, Pkdcc, Pkhd1, Pkib, Pkm, Pkmyt1, Pkn1, Pkn3, Pknox1, Pknox2, Pkp1, Pkp3, Pkp4, Pla1a, Pla2g12a, Pla2g12b, Pla2g3, Pla2g4b, Pla2g5, Pla2g6, Plaat3, Plagl1, Plagl2, Plat, Plb1,
Plbd1, Plcb2, Plcb3, Plcb4, Plcd3, Plce1, Plcg1, Plcxd2, Pld3, Pld4, Plec, Plek, Plekha1, Plekha4, Plekha7, Plekhb1, Plekhb2, Plekhd1, Plekhg2, Plekhg4, Plekhg5, Plekhh3, Plekhj1, Plekhm1, Plekhm3,
Plgrkt, Plin2, Plk1, Plk4, Plk5, Plod3, Plpp1, Plpp2, Plpp3, Plpp7, Plppr2, Plscr3, Pltp, Plvap, Plxna1, Plxna3, Plxnb2, Plxnc1, Plxnd1, Pm20d1, Pmaip1, Pms1, Pms2, Pmvk, Pnck,
Pnisr, Pnkp, Pnmt, Pnpla2, Pnpo, Poc1a, Poc1b, Poc5, Podn, Podnl1, Pofut4, Pogz, Pola2, Pold1, Pold2, Pold3, Poldip2, Poldip3, Pole, Pole3, Pole4, Polg, Polh, Poli, Polm,
Poln, Polr1a, Polr1b, Polr2a, Polr2e, Polr2i, Polr2j, Polr2k, Polr2m, Polr3c, Polr3d, Polr3e, Polr3f, Polr3gl, Polr3k, Polrmt, Pomgnt1, Pomk, Pomt1, Pon3, Postn, Pot1a, Pot1b, Pou2f1, Pou2f2,
Pou3f1, Pou6f1, Ppan, Ppara, Ppard, Ppargc1a, Ppcdc, Ppef2, Ppfia1, Ppfia3, Ppfibp2, Ppia, Ppie, Ppil2, Ppil4, Ppip5k1, Ppm1a, Ppm1d, Ppm1f, Ppm1g, Ppm1k, Ppm1m, Ppox, Ppp1ca, Ppp1cb,
Ppp1cc, Ppp1r11, Ppp1r12b, Ppp1r12c, Ppp1r13l, Ppp1r14b, Ppp1r16a, Ppp1r17, Ppp1r18, Ppp1r1b, Ppp1r21, Ppp1r3d, Ppp1r3f, Ppp1r7, Ppp1r8, Ppp1r9a, Ppp2r1a, Ppp2r1b, Ppp2r2a, Ppp2r2d, Ppp2r3a, Ppp2r5a, Ppp2r5d, Ppp3r1, Ppp4c,
Ppp4r1, Ppp4r2, Ppp4r3a, Ppp4r3b, Ppp5c, Pprc1, Ppt1, Pptc7, Praf2, Pramel12, Prap1, Prcc, Prcp, Prdm1, Prdm10, Prdm15, Prdm16, Prdm4, Prdm8, Prdx1, Prdx2, Prdx5, Prdx6, Preb, Prelid3a,
Prepl, Prickle3, Prkaa2, Prkaca, Prkacb, Prkag2, Prkar1a, Prkar2b, Prkca, Prkcb, Prkcd, Prkce, Prkci, Prkcq, Prkcsh, Prkcz, Prkd2, Prkdc, Prkra, Prkrip1, Prkx, Prl7a1, Prmt2, Prmt5, Prmt7,
Prmt9, Proca1, Prodh, Prokr1, Prokr2, Prop1, Prorp, Proser1, Proser3, Prox2, Prpf3, Prpf31, Prpf38b, Prpf40a, Prpf40b, Prpf4b, Prpf6, Prph2, Prps2, Prr11, Prr14, Prr15l, Prr22, Prr3, Prr5,
Prrc2b, Prrg2, Prrt2, Prrt4, Prss16, Prss33, Prss36, Prss46, Prxl2a, Psap, Psat1, Psd, Psd3, Psd4, Psen2, Psg20, Psma1, Psma2, Psma3, Psma5, Psma7, Psmb4, Psmb5, Psmb7, Psmb8,
Psmc3ip, Psmc4, Psmd1, Psmd10, Psmd13, Psmd14, Psmd2, Psmd3, Psmd4, Psmd5, Psmd6, Psmd7, Psmd8, Psmd9, Psme1, Psme2, Psme3, Pspc1, Psrc1, Pstpip1, Ptbp1, Ptbp2, Ptbp3, Ptcd1, Ptcd2,
Ptcd3, Ptch1, Ptdss2, Ptgds, Ptger2, Ptger4, Ptges2, Ptges3, Ptgr2, Pth2r, Ptk2, Ptk7, Ptp4a3, Ptpn11, Ptpn14, Ptpn18, Ptpn21, Ptpn4, Ptpn5, Ptpn6, Ptprc, Ptprf, Ptprh, Ptrh2, Pttg1ip,
Puf60, Purb, Pus3, Pus7, Pus7l, Pvalb, Pwp2, Pxdc1, Pxk, Pxmp2, Pxn, Pycr2, Pycr3, Pygm, Qrich1, Qrich2, Qsox1, Qsox2, Qtrt2, R3hcc1, R3hcc1l, R3hdm1, R3hdm2, R3hdml, Rab10,
Rab11fip1, Rab11fip3, Rab12, Rab13, Rab14, Rab17, Rab1a, Rab20, Rab21, Rab23, Rab26, Rab28, Rab30, Rab32, Rab33b, Rab35, Rab36, Rab39a, Rab3gap1, Rab3il1, Rab40b, Rab42, Rab44, Rab4b, Rab5c,
Rab5if, Rab6a, Rab8a, Rabep1, Rabepk, Rabgap1, Rabgap1l, Rabggta, Rabggtb, Rabl2, Rabl6, Rac1, Racgap1, Rack1, Rad23b, Rad51, Rad51ap1, Rad51b, Rad51c, Rad51d, Rad52, Rad54b, Rad54l, Rad54l2, Rad9b,
Radil, Rae1, Raet1e, Rai1, Rai2, Ralbp1, Ralgapa1, Ralgapb, Ralgds, Ralgps1, Raly, Ramac, Ramp1, Ramp2, Ranbp1, Ranbp2, Ranbp3, Rap1gap, Rap1gds1, Rapgef1, Rapgef3, Rapgef4, Rapgefl1, Raph1, Rara,
Rarb, Rarg, Rarres2, Rasa1, Rasa2, Rasa3, Rasa4, Rasal3, Rasgrp2, Rasgrp3, Rasgrp4, Rasip1, Rasl10a, Rassf1, Rassf10, Rassf2, Rassf7, Rassf8, Rb1cc1, Rbak, Rbbp4, Rbbp5, Rbbp6, Rbbp8, Rbbp8nl,
Rbck1, Rbfa, Rbks, Rbl1, Rbm12b2, Rbm14, Rbm17, Rbm19, Rbm20, Rbm25, Rbm26, Rbm27, Rbm3, Rbm34, Rbm39, Rbm42, Rbm43, Rbm47, Rbm48, Rbm4b, Rbm5, Rbm6, Rbm7, Rbms1, Rbms3,
Rbmxl1, Rbp7, Rbpj, Rbpms2, Rc3h1, Rc3h2, Rcan1, Rcbtb1, Rcbtb2, Rcc1, Rcc2, Rchy1, Rcn1, Rcn2, Rcor1, Rcor2, Rd3, Rd3l, Rdh11, Rdh12, Rdh13, Rdh8, Rdh9, Rdm1, Rdx,
Rec114, Reck, Recql, Recql5, Reep2, Reep6, Rell2, Reln, Relt, Rem1, Rem2, Reps1, Rer1, Rere, Resf1, Retreg1, Retreg2, Retreg3, Retsat, Rev1, Rex1bd, Rexo1, Rexo4, Rexo5, Rfc4,
Rffl, Rflna, Rflnb, Rft1, Rftn1, Rftn2, Rfwd3, Rfx5, Rfx7, Rgl1, Rgl2, Rgn, Rgs1, Rgs10, Rgs11, Rgs12, Rgs14, Rgs16, Rgs18, Rgs19, Rgs20, Rgs3, Rgs6, Rgs7, Rgs9bp,
Rgsl1, Rhbdf2, Rhbg, Rhd, Rheb, Rhno1, Rhoa, Rhobtb1, Rhobtb3, Rhof, Rhot1, Rhot2, Rhov, Rhox13, Ric1, Ric3, Ric8a, Ric8b, Rif1, Rilpl1, Rilpl2, Rimbp2, Rin1, Rin3, Rint1,
Ripk4, Ripor2, Ripor3, Rlf, Rlim, Rmc1, Rmdn1, Rmdn3, Rmi1, Rmnd1, Rmnd5a, Rmnd5b, Rnase4, Rnaseh1, Rnaseh2a, Rnaseh2b, Rnasek, Rnasel, Rnd1, Rnd2, Rnd3, Rnf10, Rnf103, Rnf11, Rnf112,
Rnf115, Rnf121, Rnf122, Rnf123, Rnf13, Rnf130, Rnf139, Rnf144a, Rnf145, Rnf146, Rnf157, Rnf168, Rnf169, Rnf185, Rnf187, Rnf19b, Rnf20, Rnf207, Rnf213, Rnf227, Rnf24, Rnf25, Rnf31, Rnf32, Rnf34,
Rnf38, Rnf4, Rnf41, Rnf43, Rnf44, Rnf6, Rnf8, Rnft2, Rnls, Rnpc3, Rnpep, Romo1, Rp9, Rpa1, Rpain, Rpap2, Rpap3, Rpf1, Rpf2, Rpgrip1, Rpgrip1l, Rpl11, Rpl12, Rpl13a, Rpl14,
Rpl18, Rpl18a, Rpl19, Rpl21, Rpl22l1, Rpl23, Rpl23a, Rpl26, Rpl27, Rpl28, Rpl3, Rpl34, Rpl35a, Rpl36, Rpl36a, Rpl37a, Rpl38, Rpl41, Rpl5, Rpl6, Rpl9, Rplp2, Rpn2, Rpp38, Rprd1a,
Rprd1b, Rprm, Rps10, Rps12, Rps13, Rps15, Rps15a, Rps17, Rps18, Rps19bp1, Rps21, Rps23, Rps24, Rps26, Rps27, Rps27a, Rps27l, Rps28, Rps29, Rps5, Rps6ka1, Rps6kb2, Rps6kc1, Rps7, Rptor,
Rpusd2, Rpusd3, Rragc, Rras2, Rrbp1, Rreb1, Rrm1, Rrp1, Rrp12, Rrp15, Rrp1b, Rrp7a, Rrp8, Rrp9, Rrs1, Rsad1, Rsbn1, Rsbn1l, Rsl1d1, Rsph10b, Rspry1, Rsrc1, Rsu1, Rtca, Rtel1,
Rtf1, Rtf2, Rtkn, Rtl5, Rtl8b, Rtn4r, Rtp3, Rtraf, Rufy2, Rufy4, Rundc3b, Runx1t1, Runx3, Rusc2, Rusf1, Ruvbl1, Ruvbl2, Rwdd3, Rxfp2, Rxrb, Rxylt1, Ryk, Ryr3, S100a1, S100a10,
S100a2, S100a3, S100a6, S1pr2, S1pr4, Saa1, Sac3d1, Sack1b, Sack1d, Sack1e, Sack1f, Sacs, Safb, Safb2, Samd1, Samd12, Samd4, Samhd1, Samsn1, Sap30, Sap30bp, Sapcd1, Sapcd2, Sardh, Sarm1,
Sarnp, Sars2, Sart1, Sart3, Sash1, Satb1, Satb2, Saxo2, Saxo6, Sbds, Sbf1, Sbf2, Sbk1, Sbno1, Sc5d, Scaf1, Scaf11, Scaf4, Scamp1, Scamp4, Scap, Scara5, Scarb1, Sccpdh, Scd1,
Scgb1c1, Schip1, Scimp, Scin, Sclt1, Scly, Scmh1, Scml4, Scn8a, Scnm1, Sco1, Scp2, Scrn1, Scrn2, Scrt1, Scrt2, Scube3, Scyl1, Scyl3, Sdad1, Sdc3, Sdccag8, Sde2, Sdhaf2, Sdhaf4,
Sdhb, Sdhd, Sdk1, Sdk2, Sds, Sec11a, Sec11c, Sec14l3, Sec14l4, Sec16a, Sec22b, Sec22c, Sec23a, Sec23b, Sec24d, Sec31a, Sec61a1, Sec61bl, Sec63, Secisbp2, Secisbp2l, Sectm1b, Selenof, Selenoi, Selenok,
Selenom, Sell, Selp, Selplg, Sema3b, Sema3c, Sema3f, Sema4a, Sema4c, Sema4d, Sema4g, Sema5b, Sema6a, Sema6c, Sema6d, Semg1, Senp1, Senp5, Senp7, Sephs1, Sephs2, Sepsecs, Septin1, Septin7, Septin8,
Septin9, Serbp1, Serf2, Sergef, Serhl, Serinc1, Serinc3, Serinc4, Serpina10, Serpina11, Serpina3i, Serpina3j, Serpina9, Serpinb1a, Serpinb5, Serpinb6a, Serpinc1, Serpine2, Serpinf2, Serpini1, Sertad1, Sertad2, Setd1a, Setd1b, Setd5,
Setd7, Setx, Sez6, Sez6l, Sf1, Sf3a2, Sf3a3, Sf3b1, Sf3b2, Sf3b3, Sf3b6, Sfi1, Sfmbt1, Sfpq, Sfrp2, Sfswap, Sft2d1, Sftpb, Sfxn5, Sgca, Sgcb, Sgcg, Sgip1, Sgk1, Sgk2,
Sgk3, Sgms1, Sgms2, Sgpl1, Sgsm1, Sgsm2, Sgsm3, Sgtb, Sh2b1, Sh2b3, Sh2d3c, Sh3bp2, Sh3gl2, Sh3glb2, Sh3kbp1, Sh3rf3, Sh3tc1, Shank1, Shank3, Sharpin, Shb, Shc1, Shc3, Shc4, Shcbp1l,
Shf, Shfl, Shisa4, Shisa5, Shisa7, Shisal1, Shkbp1, Shld1, Shld2, Shmt1, Shoc2, Shox2, Shpk, Shroom3, Siae, Siah1a, Siah1b, Siah2, Siah3, Sidt2, Siglecg, Sigmar1, Sik1, Sik2, Sik3,
Sinhcaf, Sirt1, Sirt3, Sirt4, Sirt6, Sirt7, Siva1, Six1, Six3, Ska2, Ska3, Skp1, Skp2, Slain1, Slamf6, Slamf7, Slamf8, Slbp, Slc10a3, Slc10a7, Slc11a1, Slc11a2, Slc12a5, Slc12a6, Slc12a9,
Slc13a1, Slc14a1, Slc14a2, Slc15a2, Slc15a3, Slc15a4, Slc16a11, Slc16a2, Slc16a3, Slc16a7, Slc17a5, Slc17a8, Slc17a9, Slc18a3, Slc18b1, Slc19a1, Slc19a2, Slc1a3, Slc20a1, Slc20a2, Slc22a2, Slc22a21, Slc22a5, Slc23a2, Slc23a4,
Slc25a10, Slc25a14, Slc25a16, Slc25a19, Slc25a22, Slc25a25, Slc25a29, Slc25a35, Slc25a36, Slc25a38, Slc25a39, Slc25a40, Slc25a42, Slc25a44, Slc25a46, Slc26a3, Slc26a8, Slc27a2, Slc27a3, Slc27a5, Slc28a2, Slc29a1, Slc2a4, Slc2a6, Slc2a9,
Slc30a1, Slc30a5, Slc30a7, Slc31a1, Slc31a2, Slc32a1, Slc33a1, Slc33a2, Slc34a1, Slc35a2, Slc35a4, Slc35a5, Slc35b1, Slc35b3, Slc35e2, Slc35f4, Slc35f5, Slc35g1, Slc36a1, Slc36a4, Slc37a1, Slc37a2, Slc37a3, Slc37a4, Slc38a1,
Slc38a10, Slc38a11, Slc38a7, Slc38a8, Slc38a9, Slc39a10, Slc39a14, Slc39a3, Slc39a7, Slc41a2, Slc41a3, Slc43a2, Slc43a3, Slc44a3, Slc45a3, Slc45a4, Slc46a1, Slc46a3, Slc47a2, Slc49a3, Slc49a4, Slc4a1ap, Slc4a2, Slc4a8, Slc50a1,
Slc52a2, Slc52a3, Slc5a1, Slc5a4a, Slc60a2b, Slc61a1, Slc66a2, Slc68a1, Slc68a2, Slc6a13, Slc6a21, Slc6a3, Slc6a4, Slc6a6, Slc71a2, Slc72a1, Slc7a1, Slc7a15, Slc7a3, Slc7a4, Slc7a7, Slc8a2, Slc9a1, Slc9a4, Slc9a8,
Slc9b1, Slco1b2, Slco2b1, Slco3a1, Slco4a1, Slco5a1, Slfn1, Slfn2, Slfn3, Slfn9, Slfnl1, Slit2, Slit3, Slitrk5, Slmap, Sltm, Slu7, Slurp1, Slx4, Slx4ip, Smad2, Smad3, Smad4, Smad7, Smap1,
Smap2, Smarcal1, Smarcc2, Smarcd1, Smarcd2, Smarcd3, Smc1b, Smc3, Smc4, Smchd1, Smco2, Smco3, Smdt1, Smg5, Smg6, Smg7, Smg8, Smim1, Smim10l1, Smim19, Smim20, Smim23, Smim29, Smim30, Smim33,
Smim5, Smox, Smpd2, Smpd4, Smpd5, Smpdl3a, Smtnl2, Smu1, Smurf2, Smyd1, Snai1, Snai2, Snai3, Snap23, Snapc1, Snapc2, Snapc4, Snapc5, Snd1, Snf8, Snrk, Snrnp200, Snrnp40, Snrnp70, Snrpa,
Snrpa1, Snrpb2, Snrpc, Snrpd2, Snrpe, Snrpf, Snrpg, Snta1, Sntb2, Snu13, Snx1, Snx11, Snx18, Snx19, Snx21, Snx24, Snx27, Snx29, Snx30, Snx31, Snx32, Snx5, Snx8, Soat1, Soat2,
Sobp, Socs2, Socs4, Socs7, Sod1, Sod2, Son, Sorbs2, Sorcs2, Sord, Sorl1, Sowahc, Sox13, Sox17, Sox18, Sox7, Sp1, Sp100, Sp2, Sp3, Sp5, Sp6, Spaca4, Spaca6, Spaca7b,
Spag17, Spag5, Spag9, Sparc, Spast, Spata1, Spata13, Spata17, Spata2, Spata20, Spata24, Spata2l, Spata31d1e, Spata31e2, Spata32, Spata33, Spata6l, Spatc1l, Spats1, Spcs1, Spdye4a, Spdye4b, Specc1, Speer2, Spef2,
Speg, Spg11, Spg7, Sphk2, Spi1, Spice1, Spink10, Spink2, Spint2, Spmap2, Spmip2, Spmip6, Spns1, Spns2, Spo11, Spon2, Spop, Spout1, Sppl2b, Sppl2c, Spred1, Spred3, Sprtn, Spry1, Spryd4,
Spsb1, Spsb3, Spta1, Sptan1, Sptbn4, Sptlc2, Spty2d1, Spx, Sqle, Sqor, Sqstm1, Sra1, Src, Srcin1, Srd5a3, Srebf1, Srebf2, Srek1ip1, Srf, Srgap2, Srgap3, Srgn, Sri, Srl, Srm,
Srp14, Srp68, Srp72, Srp9, Srpk1, Srpk2, Srpra, Srprb, Srrd, Srrm1, Srrm3, Srrt, Srsf1, Srsf10, Srsf11, Srsf5, Srsf6, Srxn1, Ssb, Ssbp2, Ssbp3, Ssc4d, Ssr2, Ssrp1, Sstr2,
St14, St3gal2, St3gal6, St6galnac4, St6galnac6, St7, St8sia5, Stab1, Stac2, Stag1, Stag2, Stag3, Stam, Stam2, Stap2, Stard10, Stard5, Stard7, Stard9, Stat3, Stat5a, Stat5b, Stat6, Stau1, Stau2,
Steap3, Stil, Stk10, Stk11ip, Stk24, Stk25, Stk3, Stk35, Stk38, Stk4, Stk40, Stmn1, Stn1, Stom, Stoml3, Stpg1, Stra6, Stradb, Strc, Strip2, Strn3, Strn4, Stt3a, Stum, Stx16,
Stx18, Stx4a, Stx6, Stx8, Stxbp2, Sucla2, Suds3, Sugp1, Sugp2, Sugt1, Sumf2, Sumo1, Sumo2, Sun1, Supt3, Supt7l, Supv3l1, Surf1, Surf2, Surf6, Susd1, Susd3, Susd4, Sv2a, Sv2b,
Svil, Svop, Svs6, Syap1, Syce1l, Syde2, Syf2, Sympk, Syn3, Sync, Syne1, Syne4, Syngap1, Syngr1, Syngr2, Syngr3, Syngr4, Synj2, Synj2bp, Synpo, Synpo2, Sypl1, Sypl2, Sys1, Syt10,
Syt13, Syt15, Syt16, Syt17, Syt2, Syt7, Syt8, Syvn1, Szrd1, Szt2, T, Tab1, Tacc1, Tacc3, Tada3, Taf11, Taf13, Taf1a, Taf1c, Taf3, Taf4, Taf6, Taf6l, Taf7, Taf9,
Tagln, Tal1, Taldo1, Tamm41, Tanc2, Tango2, Tank, Taok2, Taok3, Tap1, Tap2, Tapbp, Tapbpl, Tapt1, Tarbp1, Tardbp, Tars2, Tas2r139, Tasl2, Tasor2, Tatdn1, Tatdn2, Taz, Tbc1d1, Tbc1d10a,
Tbc1d10b, Tbc1d10c, Tbc1d12, Tbc1d14, Tbc1d16, Tbc1d20, Tbc1d22a, Tbc1d22b, Tbc1d31, Tbc1d32, Tbc1d4, Tbc1d9b, Tbcd, Tbce, Tbck, Tbkbp1, Tbl2, Tbp, Tbrg4, Tbx18, Tbx2, Tbx21, Tbxas1, Tcaim, Tcam1,
Tcea2, Tceal5, Tceanc, Tcerg1, Tcf19, Tcf4, Tcf7l2, Tcirg1, Tcn2, Tcof1, Tcp11, Tcp11l1, Tcp11l2, Tcta, Tctn1, Tctn3, Tdg, Tdp2, Tdrd1, Tdrd9, Tdrp, Tead2, Tead3, Tedc1, Teddm2,
Tef, Tefm, Tektl1, Telo2, Tenm3, Tenm4, Tent5b, Tent5c, Tepsin, Terf1, Terf2, Tesc, Tespa1, Tet1, Tex10, Tex101, Tex14, Tex264, Tex30, Tex46, Tex48, Tex9, Tfb1m, Tfcp2, Tfcp2l1,
Tfeb, Tff1, Tff3, Tfpi, Tfpt, Tfr2, Tfrc, Tg, Tgfa, Tgfbr3, Tgif1, Tgif2, Tgm1, Tgm6, Tgs1, Tgtp1, Tgtp2, Tha1, Thada, Thap11, Thap12, Thap7, Thbs3, Thoc6, Thra,
Thrap3, Thsd7a, Thumpd1, Thumpd3, Tia1, Ticam1, Tigar, Tigd5, Timeless, Timm10, Timm10b, Timm17a, Timm21, Timm22, Timm29, Timm44, Timm50, Timm9, Timmdc1, Tinag, Tiparp, Tiprl, Tirap, Tk1, Tkfc,
Tkt, Tlcd1, Tlcd3a, Tlcd3b, Tlcd4, Tlcd5, Tle1, Tle2, Tle3, Tle4, Tle6, Tlk2, Tll1, Tln1, Tlnrd1, Tlr1, Tlr6, Tlx2, Tlx3, Tm4sf5, Tm6sf1, Tm6sf2, Tm7sf2, Tm9sf2, Tm9sf3,
Tm9sf4, Tma16, Tmbim1, Tmbim4, Tmbim6, Tmc4, Tmc5, Tmc6, Tmc8, Tmcc1, Tmcc2, Tmco1, Tmco4, Tmco6, Tmed1, Tmed2, Tmed5, Tmed9, Tmeff2, Tmem100, Tmem101, Tmem106a, Tmem106b, Tmem107, Tmem108,
Tmem11, Tmem116, Tmem119, Tmem120b, Tmem126a, Tmem126b, Tmem127, Tmem128, Tmem129, Tmem131l, Tmem132e, Tmem135, Tmem138, Tmem140, Tmem143, Tmem144, Tmem14c, Tmem150b, Tmem151a, Tmem151b, Tmem154, Tmem160, Tmem161a, Tmem163, Tmem167,
Tmem167b, Tmem168, Tmem176a, Tmem176b, Tmem179, Tmem179b, Tmem183a, Tmem184a, Tmem184b, Tmem19, Tmem190, Tmem191, Tmem198b, Tmem201, Tmem203, Tmem205, Tmem208, Tmem209, Tmem217b, Tmem219, Tmem220, Tmem222, Tmem223, Tmem229b, Tmem238,
Tmem240, Tmem243, Tmem245, Tmem247, Tmem248, Tmem25, Tmem258, Tmem270, Tmem271rt, Tmem33, Tmem38a, Tmem41a, Tmem41b, Tmem52, Tmem53, Tmem54, Tmem63a, Tmem63b, Tmem67, Tmem68, Tmem69, Tmem80, Tmem82, Tmem87a, Tmem8b,
Tmem91, Tmem94, Tmf1, Tmigd1, Tmigd3, Tmod2, Tmod3, Tmod4, Tmppe, Tmprss4, Tmprss7, Tmsb15a, Tmsb4x, Tmtc4, Tmub1, Tnc, Tnfaip2, Tnfaip3, Tnfaip8, Tnfaip8l2, Tnfrsf13b, Tnfrsf13c, Tnfrsf17, Tnfrsf1a, Tnfrsf1b,
Tnfrsf25, Tnfrsf26, Tnfrsf9, Tnfsf10, Tnfsf11, Tnfsf12, Tnfsf13b, Tnfsfm13, Tnik, Tnip1, Tnip2, Tnk1, Tnnc1, Tnni1, Tnni3, Tnnt1, Tnnt2, Tnpo1, Tnpo3, Tnr, Tnrc18, Tnrc6b, Tns1, Tns4, Tnxb,
Tob2, Togaram1, Tom1l2, Tomm20, Tomm20l, Tomm40, Tomm7, Tomt, Top1, Top2a, Top3a, Topbp1, Tor1a, Tor1aip1, Tor1aip2, Tor2a, Tor3a, Tox, Tox2, Tpbg, Tpcn1, Tpd52, Tpgs2, Tph1, Tpi1,
Tpm1, Tpm3, Tpm4, Tpp2, Tpr, Tpra1, Tprg1l, Tprkb, Tprn, Tpsb2, Tpsg1, Tpst2, Tpt1, Trabd, Trabd2b, Tradd, Traf1, Traf3, Traf3ip3, Traf6, Traf7, Trafd1, Traip, Traj31, Traj38,
Traj40, Traj44, Traj52, Trappc1, Trappc12, Trappc14, Trappc3, Trappc5, Trappc6a, Trappc8, Trbj1-4, Trbj1-5, Trbj1-6, Trbj1-7, Trbv1, Trbv12-1, Trbv3, Trdj2, Trdmt1, Treh, Treml2, Trhde, Trib3, Trim11, Trim12c,
Trim14, Trim17, Trim24, Trim27, Trim28, Trim30a, Trim32, Trim34a, Trim37, Trim39, Trim41, Trim42, Trim44, Trim46, Trim47, Trim5, Trim50, Trim6, Trim62, Trim68, Trim7, Triobp, Trip12, Trip13, Trip4,
Trmt1, Trmt112, Trmt2a, Trmt44, Trmt6, Trmt61a, Trmu, Trnau1ap, Trnp1, Trnt1, Trp53, Trp53bp1, Trp53inp1, Trp53rka, Trp53rkb, Trp73, Trpc4ap, Trpm1, Trpm2, Trpm3, Trpm5, Trpm7, Trpm8, Trps1, Trpv2,
Trpv4, Trrap, Trub2, Tsc1, Tsc2, Tsc22d1, Tsc22d2, Tsc22d3, Tsc22d4, Tsen2, Tsen54, Tsfm, Tsg101, Tsga10, Tshz1, Tshz2, Tsku, Tsn, Tspan1, Tspan11, Tspan2, Tspan31, Tspan32, Tspan5, Tspear,
Tspo, Tspoap1, Tspyl3, Tsr1, Tssc4, Tssk3, Tssk6, Tstd2, Tstd3, Ttbk2, Ttc1, Ttc13, Ttc14, Ttc17, Ttc21a, Ttc27, Ttc28, Ttc33, Ttc39b, Ttc4, Ttc5, Ttc7, Ttc7b, Ttc8, Ttc9,
Ttc9b, Ttf1, Tti1, Ttk, Ttl, Ttll10, Ttll3, Ttll5, Ttll7, Ttll8, Ttll9, Ttpa, Ttpal, Ttyh1, Ttyh3, Tub, Tuba1b, Tuba3a, Tuba4a, Tubb4b, Tubb5, Tube1, Tubg1, Tubgcp2, Tubgcp3,
Tufm, Tulp1, Tulp2, Tunar, Tut4, Tvp23a, Txk, Txlna, Txndc11, Txndc16, Txnip, Txnl4a, Txnrd3, Tyro3, Tyw1, Tzmp1, U2af1, U90926, Uap1, Uap1l1, Uba5, Uba52, Uba7, Ubac1, Ubap2,
Ubap2l, Ubb, Ube2b, Ube2d2a, Ube2d2b, Ube2d3, Ube2i, Ube2j1, Ube2j2, Ube2l6, Ube2m, Ube2o, Ube2r2, Ube2s, Ube2v1, Ube2w, Ube2z, Ube3a, Ube3b, Ube3d, Ubl3, Ubl5, Ublcp1, Ubn2, Ubp1,
Ubr1, Ubr2, Ubr3, Ubr4, Ubtd1, Ubxn1, Ubxn11, Ubxn6, Ubxn8, Uck1, Uck2, Uckl1, Ucn3, Ufd1, Ufl1, Ufm1, Ugcg, Ugdh, Uggt1, Uggt2, Ugt1a1, Ugt1a6a, Ugt1a6b, Ugt1a9, Uhmk1,
Uhrf1, Uhrf2, Ulk1, Ulk2, Ulk4, Unc13a, Unc13d, Unc45a, Unc45b, Unc50, Unc5a, Unc5cl, Unc79, Unk, Unkl, Upb1, Upf2, Upf3a, Upk1a, Upk3a, Upp2, Uqcc1, Uqcc2, Uqcc3, Uqcc4,
Uqcrc1, Uqcrc2, Uqcrq, Urah, Urb1, Urgcp, Urm1, Urod, Uros, Use1, Usf1, Usf2, Usf3, Ush1g, Ush2a, Uso1, Usp10, Usp14, Usp19, Usp2, Usp20, Usp21, Usp22, Usp28, Usp29,
Usp3, Usp30, Usp31, Usp33, Usp35, Usp36, Usp4, Usp42, Usp45, Usp46, Usp47, Usp48, Usp49, Usp5, Usp6nl, Uspl1, Utf1, Utp14a, Utp25, Utp3, Utp4, Utp6, Uts2r, Uxs1, Vamp1,
Vamp5, Vapa, Vapb, Vars1, Vav2, Vav3, Vax1, Vcp, Vcpip1, Vdac1, Vdac2, Vdr, Vegfa, Vegfb, Vgll1, Vgll2, Vgll4, Vhl, Vill, Vim, Vkorc1, Vkorc1l1, Vma12, Vma22, Vmac,
Vmo1, Vmp1, Vopp1, Vpreb3, Vps11, Vps13d, Vps16, Vps26a, Vps26b, Vps26c, Vps28, Vps29, Vps33a, Vps33b, Vps35l, Vps37a, Vps37b, Vps39, Vps45, Vps4a, Vps50, Vps51, Vps54, Vps8, Vps9d1,
Vrk2, Vsig10, Vsir, Vstm2a, Vstm4, Vstm5, Vta1, Vti1a, Vti1b, Vtn, Vwa3a, Vwa5b2, Vwa7, Vwc2, Vwc2l, Wac, Wapl, Was, Wasf1, Wasf2, Washc2, Washc4, Wasl, Wbp11, Wdfy1,
Wdfy2, Wdfy3, Wdfy4, Wdhd1, Wdr1, Wdr12, Wdr13, Wdr18, Wdr19, Wdr24, Wdr26, Wdr35, Wdr37, Wdr4, Wdr41, Wdr43, Wdr45b, Wdr5, Wdr53, Wdr54, Wdr59, Wdr72, Wdr75, Wdr77, Wdr83,
Wdr86, Wdr89, Wdr90, Wdr91, Wdtc1, Wee2, Wfdc1, Wfdc10, Wfdc13, Wfdc21, Wfdc3, Wfdc5, Wfs1, Whr1, Whrn, Wif1, Wipf1, Wipf2, Wipf3, Wiz, Wnk1, Wnk2, Wnt9a, Wrap53, Wsb1,
Wsb2, Wtip, Wwox, Xbp1, Xdh, Xkr6, Xkr8, Xkrx, Xpa, Xpnpep1, Xpo4, Xpo5, Xpo6, Xpot, Xpr1, Xrcc2, Xrcc3, Xrcc4, Xrcc5, Xrcc6, Xylt2, Yaf2, Yap1, Yars1, Yars2,
Ybx2, Yes1, Yif1a, Yipf1, Yipf2, Yipf3, Yipf5, Yjefn3, Yju2b, Ykt6, Ylpm1, Ypel1, Ypel2, Ypel3, Ypel4, Ypel5, Yrdc, Ythdc1, Ythdf2, Ythdf3, Ywhah, Ywhaz, Yy1, Zan, Zbed6,
Zbtb17, Zbtb18, Zbtb20, Zbtb25, Zbtb26, Zbtb32, Zbtb38, Zbtb39, Zbtb40, Zbtb41, Zbtb43, Zbtb44, Zbtb5, Zbtb6, Zbtb7a, Zbtb7b, Zbtb8os, Zc3h10, Zc3h11a, Zc3h11d, Zc3h12a, Zc3h18, Zc3h6, Zc3h7a, Zc3hc1,
Zcchc24, Zcchc4, Zcchc7, Zcchc8, Zcchc9, Zcrb1, Zdhhc18, Zdhhc19, Zdhhc20, Zdhhc25, Zdhhc3, Zdhhc5, Zdhhc6, Zdhhc7, Zdhhc8, Zeb1, Zeb2, Zer1, Zfand5, Zfas1, Zfat, Zfc3h1, Zfp1, Zfp1006, Zfp1007,
Zfp101, Zfp105, Zfp106, Zfp111, Zfp113, Zfp119b, Zfp12, Zfp141, Zfp142, Zfp143, Zfp148, Zfp160, Zfp169, Zfp174, Zfp180, Zfp184, Zfp2, Zfp213, Zfp219, Zfp229, Zfp235, Zfp236, Zfp251, Zfp26, Zfp260,
Zfp27, Zfp277, Zfp280d, Zfp281, Zfp286, Zfp3, Zfp316, Zfp318, Zfp326, Zfp329, Zfp346, Zfp35, Zfp352, Zfp354b, Zfp36, Zfp362, Zfp369, Zfp37, Zfp382, Zfp383, Zfp384, Zfp385c, Zfp39, Zfp397, Zfp40,
Zfp407, Zfp408, Zfp41, Zfp414, Zfp420, Zfp422, Zfp423, Zfp442, Zfp444, Zfp446, Zfp451, Zfp454, Zfp455, Zfp456, Zfp462, Zfp467, Zfp472, Zfp512b, Zfp513, Zfp523, Zfp524, Zfp526, Zfp532, Zfp54, Zfp563,
Zfp568, Zfp575, Zfp579, Zfp583, Zfp595, Zfp597, Zfp60, Zfp605, Zfp619, Zfp62, Zfp622, Zfp629, Zfp641, Zfp644, Zfp652, Zfp653, Zfp655, Zfp658, Zfp667, Zfp68, Zfp687, Zfp688, Zfp691, Zfp697, Zfp703,
Zfp708, Zfp709, Zfp710, Zfp715, Zfp740, Zfp747, Zfp747l1, Zfp760, Zfp763, Zfp764, Zfp770, Zfp771, Zfp784, Zfp788, Zfp800, Zfp81, Zfp810, Zfp82, Zfp827, Zfp84, Zfp866, Zfp867, Zfp868, Zfp87, Zfp91,
Zfp92, Zfp932, Zfp936, Zfp94, Zfp940, Zfp941, Zfp944, Zfp945, Zfp949, Zfp950, Zfp952, Zfp956, Zfp957, Zfp961, Zfp963, Zfpl1, Zfpm1, Zfr, Zfyve16, Zfyve19, Zfyve26, Zfyve27, Zfyve28, Zgpat, Zhx3,
Zic4, Zkscan17, Zmat5, Zmiz1, Zmiz2, Zmym4, Zmym6, Zmynd10, Zmynd15, Zmynd8, Znfx1, Znhit1, Znhit3, Znhit6, Znrd2, Znrf1, Zpbp2, Zranb2, Zranb3, Zrsr2-ps1, Zscan22, Zscan25, Zscan29, Zswim1, Zswim3,
Zswim7, Zswim8, Zup1, Zwint, Zxdc, Zyx
